# ISL1 (ISL LIM homeobox 1)

Organism: Homo sapiens
Source: ChEA3 tissue library, pancreas
Content: genes co-expressed with the factor in samples of this tissue

Co-expressed genes (300):
PAX6, STMN2, NEUROD1, ELAVL4, NPM2, FFAR1, MAFB, RTN1, FAR2P2, CD200, GAD2, INSM1, SLC25A53, UBE2QL1, NEURL1, BEX1, BEX2, GCH1, CAMK2B, VPS37A, GRM4, SCG3, NKX2-2, MEIS2, UCHL1,
RGS9, SEC11C, CD99, C14orf132, DUSP26, CSRNP3, CHST9, TMEM196, APH1B, GCK, PLAGL1, SCGN, NOL4, UCN3, RUNDC3A, RASD1, GNG4, KCNJ11, PAK3, SNAP25, CALM1, KCNK16, DHRS2, MICU3, TMEM59,
WNT4, ACTL6B, FAM174B, C1QL1, TAGLN3, CFC1, SYT7, ST8SIA3, IRX2, CNRIP1, FGF12, QPCT, MAN1C1, GSTA4, RAB3C, FAM222A, HS6ST3, HMGCLL1, ST6GALNAC5, PLPP5, TMOD2, CEP15, SLC25A4, INA, MAP6,
ETV1, MYO3A, UNC79, RIC3, PPP1R1A, PEMT, SSR4, GRIA2, AP3B2, ETFDH, SLC6A4, PTPRN2, HEPACAM2, TCEAL3, ICA1L, GALNT8, RGS17, FANCF, GNAO1, RPH3AL, GDAP1L1, CD63, MYT1, KIF5C, TMEM17,
RAB9B, QDPR, SST, TM2D3, MTMR7, SVIP, ACVR1C, NRXN1, TCEAL2, LINGO2, SMIM18, TXNDC15, KCNMB2, CRMP1, ZCCHC18, TUSC3, RBP4, SIL1, A1CF, HHATL, NLRP1, FRRS1L, SYN1, MXRA7, ANKRD65,
RAB26, DNAJC12, LRFN2, SLC16A12, BEX4, MAGEH1, PDE3B, TERF2IP, GLT8D2, SNAP91, PGR, DIRAS2, SLC4A8, PCP4, KCNK17, APLP1, DACH2, CDK5R2, SYT17, MAPK10, EPHX2, TMEM108, SLC8A2, STXBP1, ATP6V0B,
REEP5, SLC12A5, TTC39A, TSPAN2, SVOP, ESRRG, ATP6V1G1, ELAPOR1, HTR1F, FAR2P3, RAP1GAP2, CHST8, FFAR4, SERTAD4BP, ABCC8, TTR, NAA20, CPNE9, SGCB, SAMD11, SCN3B, SPTBN4, YIPF6, ABCA5, TMEM176A,
SLC29A4, CACNA1D, KLHL42, OCIAD1, SLC16A9, HOPX, CD72, EDARADD, CIROZ, TBCC, GABRB3, SYP, CACNA2D2, TMEM176B, NUDT9, ERO1B, JAKMIP2, HCFC2, CPNE4, DMRTC1B, STX1A, CYP4V2, NMRK1, PARM1, VAMP2,
CRYBA2, SNCB, SEZ6L, GRIA3, SMARCA2, EPB41L3, ID4, ACOT13, HSD17B14, BTG3, SYNGR4, TENT5A, PLCXD3, FAM174A, C18orf32, KRT222, SDC2, FOXP2, GNAI1, GDAP1, COA3, KIF3A, SGCE, ANKH, SSTR2,
RTBDN, EPM2AIP1, CYB5D2, SNX29, GNG7, TMEM37, TMEM178B, DACH1, RALGPS1, SNRPN, CFAP36, CEP126, CNIH2, AMPH, GAS2, KCNMA1, MAPK8IP2, PIPOX, RAB3B, SESN1, CNTN4, KCNK3, PCSK2, UBXN4, SYT5,
P4HTM, KLHDC8A, PEBP1, EDN3, RADX, NCAM1, STIM2, RNF130, VSTM2A, TRIQK, RASGRF1, MOB1B, GABARAP, AMER3, RCAN2, MTUS2, MAN1A1, NRCAM, CBLN4, GNG2, VWA5A, LMO1, VWDE, MGST2, SYNE4,
CHRNB2, SLC25A34, AMACR, STBD1, DCTN3, SELENOK, TCTA, SLC35F3, CERKL, SPTSSB, PDE8B, ENAM, PRRT3, RCAN3, CADM1, CMTM8, UNC13A, JAKMIP1, SPAG16, CDIP1, TPD52, RGS7, HOOK1, ST3GAL6, DHRS7
